Structure: hindlimb (part 2 of 3)
Species: Mus musculus
Database: Alliance of Genome Resources curated wild-type expression
Identifier: EMAPA:17458
Parent terms: is a limb
Child terms with annotated genes: foot (829); leg (1765); hip (78); hindlimb skin (67); hindlimb epithelium (32); hindlimb skeleton (1145); hindlimb musculature (746); hindlimb joint (95); hindlimb mesenchyme (624); ankle (10); hindlimb long bone (1132); hindlimb bone (1147); hindlimb connective tissue (6); hindlimb nerve (6); hindlimb tendon primordium (1); hindlimb tendon (35)
Aspect: anatomical structure
Further genes annotated only to more specific terms: 1675

Genes expressed here, continued:
- Fubp3: (TS22, RNA in situ) PMID:14681479
- Fyn: (TS22, RNA in situ) PMID:14681479
- Fzd1 (frizzled class receptor 1): (TS22, RNA in situ) PMID:14681479
- Fzd10: (TS22, RNA in situ) PMID:14681479
- Fzd2 (frizzled class receptor 2): (TS22, RNA in situ) PMID:17953485; (TS22, RNA in situ) PMID:14681479
- Fzd4: (TS22, RNA in situ) PMID:14681479
- Fzd6: (TS22, RNA in situ) PMID:14681479
- Fzd7: (TS22, RNA in situ) PMID:14681479
- Fzd8: (TS22, RNA in situ) PMID:17953485; (TS22, RNA in situ) PMID:14681479
- G2e3: (TS20, knock-in reporter) PMID:18511420
- G3bp1 (G3BP stress granule assembly factor 1): (TS22, RNA in situ) PMID:14681479
- Gabpa: (TS20, RNA in situ) PMID:15656975; (TS22, RNA in situ) PMID:14681479
- Gabpb1: (TS20, RNA in situ) PMID:15656975
- Gabrb1: (TS22, RNA in situ) PMID:17953485; (TS22, RNA in situ) PMID:14681479
- Gabrb2: (TS22, RNA in situ) PMID:17953485; (TS22, RNA in situ) PMID:14681479
- Gabre: (TS22, RNA in situ) PMID:14681479
- Gad2: (TS22, RNA in situ) PMID:17953485; (TS22, RNA in situ) PMID:14681479
- Gadd45g: (TS22, RNA in situ) PMID:14681479
- Gal: (TS20, knock-in reporter) PMID:24194600
- Gale: (TS22, RNA in situ) PMID:14681479
- Galk1: (TS22, RNA in situ) PMID:14681479
- Galk2: (TS22, RNA in situ) PMID:14681479
- Galnt1: (TS22, RNA in situ) PMID:14681479
- Galnt10: (TS22, RNA in situ) PMID:14681479
- Galnt16: (TS22, RNA in situ) PMID:14681479
- Galnt17: (TS22, RNA in situ) PMID:14681479
- Galnt18: (TS22, RNA in situ) PMID:14681479
- Galnt3: (TS22, RNA in situ) PMID:14681479
- Galnt9: (TS22, RNA in situ) PMID:14681479
- Gan: (TS22, RNA in situ) PMID:14681479
- Ganab: (TS22, RNA in situ) PMID:14681479
- Gapdh: (TS22, RNA in situ) PMID:14681479
- Gars1: (TS22, RNA in situ) PMID:14681479
- Gart: (TS22, RNA in situ) PMID:14681479
- Gas1: (TS23, RNA in situ) PMID:11356029; (TS22, RNA in situ) PMID:11356029; 1 more
- Gas5: (TS22, RNA in situ) PMID:14681479
- Gas6: (TS23, RNA in situ) PMID:21267068
- Gata1: (TS22, RNA in situ) PMID:14681479
- Gata2: (TS22, RNA in situ) PMID:14681479
- Gata3: (TS22, RNA in situ) PMID:14681479
- Gatm (glycine amidinotransferase (L-arginine:glycine amidinotransferase)): (TS22, RNA in situ) PMID:14681479
- Gba1: (TS22, RNA in situ) PMID:14681479
- Gbp2: (TS22, RNA in situ) PMID:14681479
- Gcat: (TS22, RNA in situ) PMID:14681479
- Gch1: (TS22, RNA in situ) PMID:14681479
- Gck: (TS22, RNA in situ) PMID:14681479
- Gcnt1 (glucosaminyl (N-acetyl) transferase 1, core 2): (TS22, RNA in situ) PMID:14681479
- Gdf5: (TS22, RNA in situ) PMID:12606286; (TS21, RT-PCR) PMID:28169396; 1 more
- Gdf6: (TS22, RNA in situ) PMID:12606286
- Gdi2: (TS22, RNA in situ) PMID:14681479
- Gfap: (TS22, RNA in situ) PMID:14681479
- Gfpt1: (TS22, RNA in situ) PMID:14681479
- Ghitm: (TS22, RNA in situ) PMID:14681479
- Gins1: (TS22, RNA in situ) PMID:14681479
- Gja1: (TS22, RNA in situ) PMID:14681479
- Gjb2: (TS22, RNA in situ) PMID:14681479
- Glb1: (TS22, RNA in situ) PMID:14681479
- Glce: (TS22, RNA in situ) PMID:14681479
- Gldc: (TS22, RNA in situ) PMID:14681479
- Gli1: (TS20, knock-in reporter) PMID:35504891; (TS20, knock-in reporter) PMID:25446516; 1 more
- Gli2: (TS25, RT-PCR) PMID:23530031; (TS23, RT-PCR) PMID:23530031; 1 more
- Gli3: (TS20, RNA in situ) PMID:9778501; (TS20, RNA in situ) PMID:9006072; 4 more
- Glrb: (TS22, RNA in situ) PMID:14681479
- Gls: (TS22, RNA in situ) PMID:14681479
- Gls2: (TS22, RNA in situ) PMID:14681479
- Glul: (TS22, RNA in situ) PMID:14681479
- Gm20186: (TS22, RNA in situ) PMID:14681479
- Gmds: (TS22, RNA in situ) PMID:14681479
- Gmnn: (TS20, knock-in reporter) PMID:32450229
- Gmppb (GDP-mannose pyrophosphorylase B): (TS22, RNA in situ) PMID:14681479
- Gmpr: (TS22, RNA in situ) PMID:14681479
- Gmpr2: (TS22, RNA in situ) PMID:14681479
- Gmps: (TS22, RNA in situ) PMID:14681479
- Gnai2: (TS22, RNA in situ) PMID:14681479
- Gne: (TS22, RNA in situ) PMID:14681479
- Gnmt: (TS22, RNA in situ) PMID:14681479
- Gnpnat1: (TS22, RNA in situ) PMID:14681479
- Golga4: (TS22, RNA in situ) PMID:14681479
- Got1: (TS22, RNA in situ) PMID:14681479
- Got2: (TS22, RNA in situ) PMID:14681479
- Gpam (glycerol-3-phosphate acyltransferase, mitochondrial): (TS22, RNA in situ) PMID:14681479
- Gpc4: (TS21, RNA in situ) PMID:7657705
- Gpd2: (TS22, RNA in situ) PMID:14681479
- Gpi1: (TS22, RNA in situ) PMID:14681479
- Gpld1: (TS22, RNA in situ) PMID:14681479
- Gpr101: (TS22, RNA in situ) PMID:14681479
- Gpr161: (TS20, RNA in situ) PMID:18250320; (TS20, RNA in situ) PMID:23332756; 1 more
- Gpr88: (TS22, RNA in situ) PMID:14681479
- Gpt2: (TS22, RNA in situ) PMID:14681479
- Gpx1: (TS22, RNA in situ) PMID:14681479; (TS20, RNA in situ) PMID:15789223
- Gpx2: (TS20, RNA in situ) PMID:21323725
- Gpx3: (TS22, RNA in situ) PMID:14681479
- Gpx6: (TS22, RNA in situ) PMID:14681479
- Gpx7: (TS22, RNA in situ) PMID:14681479
- Gpx8: (TS22, RNA in situ) PMID:14681479
- Grhl2: (TS22, RNA in situ) PMID:14681479
- Gria1: (TS22, RNA in situ) PMID:14681479; (TS22, RNA in situ) PMID:17953485
- Grik1: (TS22, RNA in situ) PMID:14681479
- Grin1: (TS22, RNA in situ) PMID:17953485; (TS22, RNA in situ) PMID:14681479
- Grm3: (TS22, RNA in situ) PMID:17953485; (TS22, RNA in situ) PMID:14681479
- Grp: (TS22, RNA in situ) PMID:14681479
- Gsc: (TS22, RNA in situ) PMID:14681479; (TS20, RNA in situ) PMID:8101169; 1 more
- Gsn: (TS20, RT-PCR) PMID:16059910; (TS22, RT-PCR) PMID:16894625; 1 more
- Gss (glutathione synthetase): (TS22, RNA in situ) PMID:14681479
- Gsta1: (TS22, RNA in situ) PMID:14681479
- Gsta13: (TS22, RNA in situ) PMID:14681479
- Gsta2: (TS22, RNA in situ) PMID:14681479
- Gsta4: (TS22, RNA in situ) PMID:14681479
- Gstm2: (TS22, RNA in situ) PMID:14681479
- Gstm5: (TS22, RNA in situ) PMID:14681479
- Gsto1: (TS22, RNA in situ) PMID:14681479
- Gsto2: (TS22, RNA in situ) PMID:14681479
- Gstp1 (glutathione S-transferase, pi 1): (TS22, RNA in situ) PMID:14681479
- Gstp2: (TS22, RNA in situ) PMID:14681479
- Gstt1: (TS22, RNA in situ) PMID:14681479
- Gsx1: (TS22, RNA in situ) PMID:14681479
- Gtf2e1 (general transcription factor II E, polypeptide 1 (alpha subunit)): (TS22, RNA in situ) PMID:14681479
- Gtf3c2: (TS22, RNA in situ) PMID:14681479
- Gucy1a1: (TS22, RNA in situ) PMID:14681479
- Gucy1b1: (TS22, RNA in situ) PMID:14681479
- Guk1: (TS22, RNA in situ) PMID:14681479
- Gusb: (TS22, RNA in situ) PMID:14681479
- Gyg1: (TS22, RNA in situ) PMID:14681479
- Gys1: (TS22, RNA in situ) PMID:14681479
- H2bc4: (TS22, RNA in situ) PMID:14681479
- Hadh: (TS22, RNA in situ) PMID:14681479
- Hadha: (TS22, RNA in situ) PMID:14681479
- Hagh (hydroxyacyl glutathione hydrolase): (TS22, RNA in situ) PMID:14681479
- Hand1: (TS22, knock-in reporter) PMID:20882677; (TS22, RNA in situ) PMID:14681479; 1 more
- Hap1: (TS22, RNA in situ) PMID:14681479
- Hars1: (TS22, RNA in situ) PMID:14681479
- Has2: (TS22, RNA in situ) PMID:14681479
- Haus6: (TS22, RNA in situ) PMID:14681479
- Hbb-y (hemoglobin Y, beta-like embryonic chain): (TS20, RT-PCR) PMID:16059910
- Hdac2: (TS21, RNA in situ) PMID:20979029
- Hdc: (TS22, RNA in situ) PMID:14681479
- Hepacam: (TS22, RNA in situ) PMID:14681479; (TS22, RNA in situ) PMID:17953485
- Hes3: (TS22, RNA in situ) PMID:14681479
- Hes6: (TS22, RNA in situ) PMID:14681479; (TS22, RNA in situ) PMID:10906477; 1 more
- Hey1: (TS20, RNA in situ) PMID:10415358
- Hey2: (TS22, RT-PCR) PMID:16894625
- Hgd: (TS22, RNA in situ) PMID:14681479
- Hgf: (TS22, RNA in situ) PMID:14681479
- Hhip: (TS20, RT-PCR) PMID:16059910
- Hipk2: (TS22, RNA in situ) PMID:14681479
- Hk1: (TS22, RNA in situ) PMID:14681479
- Hk2: (TS22, RNA in situ) PMID:14681479
- Hkdc1 (hexokinase domain containing 1): (TS22, RNA in situ) PMID:14681479
- Hlf: (TS22, RNA in situ) PMID:14681479
- Hmgcll1: (TS22, RNA in situ) PMID:14681479
- Hmgcs1: (TS22, RNA in situ) PMID:14681479
- Hmgn1: (TS22, RNA in situ) PMID:14681479
- Hmox1: (TS22, RNA in situ) PMID:14681479
- Hnf1b: (TS22, RNA in situ) PMID:14681479
- Hnf4a: (TS22, RNA in situ) PMID:14681479
- Hnrnpdl: (TS22, RNA in situ) PMID:14681479
- Homer1: (TS22, RNA in situ) PMID:14681479
- Hotair: (TS21, RT-PCR) PMID:21637793; (TS20, RNA in situ) PMID:27977683; 1 more
- Hoxa10: (TS20, RNA in situ) PMID:8099045; (TS20, RNA in situ) PMID:27019111; 1 more
- Hoxa11 (homeobox A11): (TS20, RNA in situ) PMID:8099045; (TS21, knock-in reporter) PMID:34010606; 2 more
- Hoxa13: (TS20, RNA in situ) PMID:27019111; (TS20, RNA in situ) PMID:8099045; 1 more
- Hoxa2: (TS22, RNA in situ) PMID:14681479; (TS23, RNA in situ) PMID:21267068
- Hoxa5: (TS20, RNA in situ) PMID:10030592
- Hoxa9: (TS22, RNA in situ) PMID:14681479
- Hoxc10: (TS21, RNA in situ) PMID:7848872; (TS20, RNA in situ) PMID:16989801; 2 more
- Hoxc11: (TS21, RNA in situ) PMID:7848872; (TS20, RNA in situ) PMID:27977683; 1 more
- Hoxc12: (TS21, RNA in situ) PMID:7848872
- Hoxc9: (TS21, RNA in situ) PMID:1723949; (TS21, RNA in situ) PMID:7848872
- Hoxd10: (TS21, RNA in situ) PMID:21637793; (TS21, RNA in situ) PMID:8625796; 7 more
- Hoxd11: (TS23, RNA in situ) PMID:34010606; (TS21, RNA in situ) PMID:8625796; 9 more
- Hoxd12: (TS20, RNA in situ) PMID:11476582; (TS20, RNA in situ) PMID:22708793; 4 more
- Hoxd13: (TS21, RT-PCR) PMID:21637793; (TS21, RT-PCR) PMID:10211882; 6 more
- Hoxd8: (TS21, RT-PCR) PMID:21637793; (TS20, RNA in situ) PMID:1982431; 1 more
- Hoxd9: (TS20, RT-PCR) PMID:16059910; (TS20, RT-PCR) PMID:10211882; 3 more
- Hpgds: (TS22, RNA in situ) PMID:14681479
- Hprt1: (TS22, RNA in situ) PMID:14681479
- Hs3st1: (TS22, RNA in situ) PMID:14681479
- Hs3st2: (TS22, RNA in situ) PMID:14681479
- Hs3st3a1: (TS22, RNA in situ) PMID:14681479
- Hs3st3b1: (TS22, RNA in situ) PMID:14681479
- Hs6st1: (TS22, RNA in situ) PMID:14681479
- Hs6st2: (TS22, RNA in situ) PMID:14681479
- Hsd11b1: (TS22, RNA in situ) PMID:14681479
- Hsd17b10: (TS22, RNA in situ) PMID:14681479
- Hsd17b4: (TS22, RNA in situ) PMID:14681479
- Hsd3b4: (TS22, RNA in situ) PMID:14681479
- Hsd3b6: (TS22, RNA in situ) PMID:14681479
- Hsd3b8: (TS22, RNA in situ) PMID:14681479
- Hsd3b9: (TS22, RNA in situ) PMID:14681479
- Hsf2: (TS21, western) PMID:9122205; (TS23, western) PMID:9122205
- Hspb7: (TS22, RNA in situ) PMID:14681479
- Hspb8: (TS22, RNA in situ) PMID:14681479
- Hspg2: (TS25, RNA in situ) PMID:9337134
- Iars1: (TS22, RNA in situ) PMID:14681479
- Ibsp: (TS21, RNA in situ) PMID:20589901
- Icmt: (TS22, RNA in situ) PMID:14681479
- Id3 (inhibitor of DNA binding 3): (TS20, RNA in situ) PMID:7547505
- Ide: (TS22, RNA in situ) PMID:14681479
- Idh1: (TS22, RNA in situ) PMID:14681479
- Idh2 (isocitrate dehydrogenase 2 (NADP+), mitochondrial): (TS22, RNA in situ) PMID:14681479
- Idh3a: (TS22, RNA in situ) PMID:14681479
- Idh3b: (TS22, RNA in situ) PMID:14681479
- Idh3g (isocitrate dehydrogenase 3 (NAD+), gamma): (TS22, RNA in situ) PMID:14681479
- Ifit1: (TS22, RNA in situ) PMID:14681479
- Ifit2: (TS22, RNA in situ) PMID:14681479
- Ifitm5: (TS25, RT-PCR) PMID:23530031; (TS23, RT-PCR) PMID:23530031
- Ifnar1: (TS22, RNA in situ) PMID:14681479
- Ifngr2: (TS22, RNA in situ) PMID:14681479
- Ift88: (TS20, RT-PCR) PMID:19036983; (TS20, northern) PMID:19036983; 1 more
- Igdcc3: (TS20, knock-in reporter) PMID:11486040
- Igf1: (TS20, RT-PCR) PMID:1374351; (TS22, RT-PCR) PMID:1374351; 1 more
- Igf2: (TS20, RT-PCR) PMID:1374351; (TS20, RNA in situ) PMID:14973274; 5 more
- Igfbp2: (TS21, RNA in situ) PMID:10926090
- Igfbp4 (insulin-like growth factor binding protein 4): (TS22, RNA in situ) PMID:9685224
- Igfbp5: (TS20, RNA in situ) PMID:10926090
- Igfbp7 (insulin-like growth factor binding protein 7): (TS23, RT-PCR) PMID:33105483
- Ihh: (TS23, RT-PCR) PMID:32928505; (TS20, northern) PMID:16169709; 2 more
- Iigp1: (TS22, RNA in situ) PMID:14681479
- Ikzf5: (TS28, knock-in reporter) PMID:24194600
- Il10rb: (TS22, RNA in situ) PMID:14681479
- Il17b: (TS21, western) PMID:15596145; (TS24, western) PMID:15596145; 10 more
- Impa1: (TS22, RNA in situ) PMID:14681479
- Impa2: (TS22, RNA in situ) PMID:14681479
- Impdh2: (TS22, RNA in situ) PMID:14681479
- Inhba: (TS23, RNA in situ) PMID:21267068
- Inmt: (TS22, RNA in situ) PMID:14681479
- Inpp4b: (TS22, RNA in situ) PMID:14681479
- Inpp5a: (TS22, RNA in situ) PMID:14681479
- Inpp5e: (TS22, RNA in situ) PMID:14681479
- Inppl1 (inositol polyphosphate phosphatase-like 1): (TS22, RNA in situ) PMID:14681479
- Ip6k1: (TS22, RNA in situ) PMID:14681479
- Ip6k2 (inositol hexaphosphate kinase 2): (TS22, RNA in situ) PMID:14681479
- Ippk: (TS22, RNA in situ) PMID:14681479
- Irx1: (TS22, RNA in situ) PMID:14681479
- Irx2: (TS22, RNA in situ) PMID:14681479
- Irx3: (TS20, knock-in reporter) PMID:24726282; (TS20, RNA in situ) PMID:20408909; 2 more
- Irx5: (TS20, knock-in reporter) PMID:24726282; (TS20, RNA in situ) PMID:20408909
- Irx6: (TS20, RNA in situ) PMID:20408909
- Isl1: (TS23, knock-in reporter) PMID:23906961; (TS22, RNA in situ) PMID:14681479; 1 more
- Islr2: (TS22, RNA in situ) PMID:14681479
- Itga3: (TS22, RNA in situ) PMID:14681479
- Itga4: (TS22, RNA in situ) PMID:14681479
- Itpa: (TS22, RNA in situ) PMID:14681479
- Itsn1: (TS22, RNA in situ) PMID:14681479
- Ivd: (TS22, RNA in situ) PMID:14681479
- Jam2: (TS22, RNA in situ) PMID:14681479
- Jarid2 (jumonji and AT-rich interaction domain containing 2): (TS22, RNA in situ) PMID:14681479
- Jun: (TS22, RNA in situ) PMID:14681479
- Jund: (TS22, RNA in situ) PMID:14681479
- Kars1: (TS22, RNA in situ) PMID:14681479
- Kcne2: (TS22, RNA in situ) PMID:14681479
- Kcnj15: (TS22, RNA in situ) PMID:14681479
- Kcnj6: (TS22, RNA in situ) PMID:14681479; (TS22, RNA in situ) PMID:17953485
- Kcnn4: (TS22, RNA in situ) PMID:14681479
- Kdm1b: (TS22, RNA in situ) PMID:14681479
- Kdm5b: (TS20, RNA in situ) PMID:14516692; (TS21, RNA in situ) PMID:14516692
- Kdr: (TS24, RNA in situ) PMID:20439428
- Kif11: (TS22, RNA in situ) PMID:14681479
- Kif15: (TS22, RNA in situ) PMID:14681479
- Kif2c: (TS23, RNA in situ) PMID:21267068; (TS20, knock-in reporter) PMID:24194600
- Kif4: (TS22, RNA in situ) PMID:14681479
- Kif5a: (TS22, RNA in situ) PMID:14681479
- Kif5b: (TS22, RNA in situ) PMID:14681479
- Kifc1: (TS22, RNA in situ) PMID:14681479
- Kifc5b: (TS22, RNA in situ) PMID:14681479
- Kit: (TS22, RNA in situ) PMID:14681479; (TS20, RNA in situ) PMID:1699718
- Kitl (kit ligand): (TS22, RNA in situ) PMID:14681479
- Klf13: (TS22, RNA in situ) PMID:14681479
- Klf2: (TS22, RNA in situ) PMID:14681479
- Klf4: (TS23, RNA in situ) PMID:21267068
- Klk10: (TS23, RNA in situ) PMID:21267068
- Klk14: (TS28, knock-in reporter) PMID:24194600
- Kmt2d: (TS22, RNA in situ) PMID:14681479
- Kmt5b: (TS22, RNA in situ) PMID:36897941
- Kpna2: (TS22, RNA in situ) PMID:14681479
- Kpna4: (TS22, RNA in situ) PMID:14681479
- Kremen1: (TS22, RNA in situ) PMID:14681479
- Krt15: (TS20, RT-PCR) PMID:16059910
- Krtap12-1: (TS22, RNA in situ) PMID:14681479
- Kyat1: (TS22, RNA in situ) PMID:14681479
- L1cam: (TS22, RNA in situ) PMID:14681479
- L3mbtl1: (TS22, RNA in situ) PMID:14681479
- Lalba: (TS22, RNA in situ) PMID:14681479
- Lamc1 (laminin, gamma 1): (TS22, RNA in situ) PMID:14681479
- Lancl1: (TS22, RNA in situ) PMID:14681479
- Lap3 (leucine aminopeptidase 3): (TS22, RNA in situ) PMID:14681479
- Lars1 (leucyl-tRNA synthetase 1): (TS22, RNA in situ) PMID:14681479
- Lcat: (TS22, RNA in situ) PMID:14681479
- Ldb3: (TS22, RNA in situ) PMID:14681479
- Ldha: (TS22, RNA in situ) PMID:14681479
- Ldhb: (TS22, RNA in situ) PMID:14681479
- Ldhc: (TS22, RNA in situ) PMID:14681479
- Lef1: (TS22, RNA in situ) PMID:14681479
- Lhx2: (TS22, RNA in situ) PMID:17953485; (TS22, RNA in situ) PMID:14681479
- Lhx3: (TS22, RNA in situ) PMID:14681479
- Lhx4: (TS22, RNA in situ) PMID:14681479
- Lhx5 (LIM homeobox protein 5): (TS22, RNA in situ) PMID:17953485; (TS22, RNA in situ) PMID:14681479
- Lhx6 (LIM homeobox protein 6): (TS22, RNA in situ) PMID:14681479
- Lhx8: (TS22, RNA in situ) PMID:14681479
- Lhx9: (TS20, northern) PMID:16169709; (TS21, RNA in situ) PMID:20589901; 2 more
- Lig1 (ligase I, DNA, ATP-dependent): (TS22, RNA in situ) PMID:14681479
- Lipg: (TS22, RNA in situ) PMID:14681479
- Lix1: (TS22, RNA in situ) PMID:14681479
- Llgl1: (TS22, RNA in situ) PMID:14681479
- Lmbr1: (TS20, northern) PMID:10945466
- Lmo1: (TS22, RNA in situ) PMID:14681479
- Lmo2 (LIM domain only 2): (TS22, RNA in situ) PMID:14681479
- Lmx1b: (TS22, RNA in situ) PMID:14681479; (TS21, knock-in reporter) PMID:15562281; 3 more
- Lnpk: (TS21, RT-PCR) PMID:21637793
- Lox: (TS22, RNA in situ) PMID:14681479
- Lpar2: (TS20, RNA in situ) PMID:18924241
- Lpcat4: (TS22, RNA in situ) PMID:14681479
- Lpl: (TS22, RNA in situ) PMID:14681479
- Lpp: (TS28, knock-in reporter) PMID:24194600
- Lrig1: (TS22, RNA in situ) PMID:14681479
- Lrp5: (TS22, RNA in situ) PMID:17953485; (TS22, RNA in situ) PMID:14681479
- Lrp6: (TS22, RNA in situ) PMID:14681479
- Lrrc3 (leucine rich repeat containing 3): (TS22, RNA in situ) PMID:14681479
- Lsamp: (TS20, RNA in situ) PMID:39349721; (TS22, RNA in situ) PMID:14681479
- Lss: (TS22, RNA in situ) PMID:14681479
- Lta4h: (TS22, RNA in situ) PMID:14681479
- Lypd1: (TS23, RNA in situ) PMID:21267068
- Lypla1: (TS22, RNA in situ) PMID:14681479
- Lztr1: (TS22, RNA in situ) PMID:14681479
- Mab21l2: (TS22, RNA in situ) PMID:10495284; (TS21, RNA in situ) PMID:10495284; 2 more
- Macroh2a1: (TS22, RNA in situ) PMID:14681479
- Mafb: (TS22, RNA in situ) PMID:14681479
- Mafg: (TS22, RNA in situ) PMID:14681479
- Mageh1: (TS22, RNA in situ) PMID:14681479
- Man1a: (TS22, RNA in situ) PMID:14681479
- Man1a2 (mannosidase, alpha, class 1A, member 2): (TS22, RNA in situ) PMID:14681479
- Man2b1: (TS22, RNA in situ) PMID:14681479
- Mansc1 (MANSC domain containing 1): (TS22, RNA in situ) PMID:14681479
- Maoa: (TS22, RNA in situ) PMID:14681479
- Maob: (TS22, RNA in situ) PMID:14681479
- Map2k1: (TS22, RNA in situ) PMID:14681479
- Map2k2: (TS22, RNA in situ) PMID:14681479
- Map2k3: (TS22, RNA in situ) PMID:14681479
- Map2k4: (TS22, RNA in situ) PMID:14681479
- Map2k6: (TS22, RNA in situ) PMID:14681479
- Map3k12: (TS22, RNA in situ) PMID:14681479
- Map3k14: (TS22, RNA in situ) PMID:14681479
- Map3k2: (TS22, RNA in situ) PMID:14681479
- Map3k5: (TS22, RNA in situ) PMID:14681479
- Map3k7cl: (TS22, RNA in situ) PMID:14681479
- Map4k3: (TS22, RNA in situ) PMID:14681479
- Mapk1: (TS22, RNA in situ) PMID:14681479
- Mapk15 (mitogen-activated protein kinase 15): (TS23, RNA in situ) PMID:21267068
- Mapk3: (TS22, RNA in situ) PMID:14681479
- Mapk6: (TS22, RNA in situ) PMID:14681479
- Mapk8ip2: (TS22, RNA in situ) PMID:14681479
- Mapkbp1: (TS22, RNA in situ) PMID:14681479
- Marchf3: (TS28, knock-in reporter) PMID:24194600
- Marcksl1: (TS22, RNA in situ) PMID:14681479
- Mars1: (TS22, RNA in situ) PMID:14681479
- Mat2a: (TS28, knock-in reporter) PMID:24194600
- Mat2b (methionine adenosyltransferase 2 non-catalytic beta subunit methionine): (TS22, RNA in situ) PMID:14681479
- Mau2: (TS22, RNA in situ) PMID:14681479
- Maz: (TS22, RNA in situ) PMID:14681479
- Mbnl1: (TS26, western) PMID:28826478
- Mbnl2: (TS26, western) PMID:28826478
- Mbp: (TS20, RT-PCR) PMID:16059910
- Mccc1 (methylcrotonoyl-Coenzyme A carboxylase 1 (alpha)): (TS22, RNA in situ) PMID:14681479
- Mcm5: (TS22, RNA in situ) PMID:14681479
- Mcm7: (TS22, RNA in situ) PMID:14681479
- Mdh1: (TS22, RNA in situ) PMID:14681479
- Mdh2 (malate dehydrogenase 2, NAD (mitochondrial)): (TS22, RNA in situ) PMID:14681479
- Mdk: (TS22, RNA in situ) PMID:14681479
- Me1: (TS22, RNA in situ) PMID:14681479
- Me2: (TS22, RNA in situ) PMID:14681479
- Me3 (malic enzyme 3, NADP(+)-dependent, mitochondrial): (TS22, RNA in situ) PMID:14681479
- Mecom: (TS22, RNA in situ) PMID:14681479
- Mecp2: (TS22, RNA in situ) PMID:14681479
- Med14: (TS22, RNA in situ) PMID:14681479
- Med15: (TS20, RNA in situ) PMID:11414760
- Mef2c (myocyte enhancer factor 2C): (TS22, RNA in situ) PMID:14681479
- Meis2: (TS21, RNA in situ) PMID:9337137; (TS22, RNA in situ) PMID:14681479
- Melk: (TS22, RNA in situ) PMID:14681479
- Memo1: (TS22, RNA in situ) PMID:14681479
- Met: (TS21, northern) PMID:10588883
- Mfng: (TS22, RNA in situ) PMID:14681479
- Mgat2: (TS22, RNA in situ) PMID:14681479
- Mgat4a: (TS22, RNA in situ) PMID:14681479
- Mgp (matrix Gla protein): (TS25, RNA in situ) PMID:7754814; (TS22, RNA in situ) PMID:14681479
- Mgst1: (TS22, RNA in situ) PMID:14681479
- Mid2: (TS22, RNA in situ) PMID:14681479
- Mif: (TS22, RNA in situ) PMID:14681479
- Minpp1: (TS22, RNA in situ) PMID:14681479
- Mir9-2hg: (TS22, RNA in situ) PMID:14681479
- Mirg: (TS27, RT-PCR) PMID:16309881
- Mki67: (TS22, RNA in situ) PMID:14681479
- Mkln1: (TS22, RNA in situ) PMID:17049906
- Mknk1: (TS22, RNA in situ) PMID:14681479
- Mkx: (TS20, RNA in situ) PMID:16824806
- Mllt3 (myeloid/lymphoid or mixed-lineage leukemia; translocated to, 3): (TS20, RNA in situ) PMID:27019111
- Mlycd: (TS22, RNA in situ) PMID:14681479
- Mmp13: (TS23, RT-PCR) PMID:32928505
- Mmp15: (TS22, RNA in situ) PMID:14681479
- Mmp17: (TS20, knock-in reporter) PMID:28926609
- Mmp28: (TS23, immunohistochemistry) PMID:17823957; (TS22, immunohistochemistry) PMID:17823957
- Mpo: (TS22, RNA in situ) PMID:14681479
- Msrb3: (TS23, RNA in situ) PMID:21267068
- Msto1: (TS22, RNA in situ) PMID:14681479
- Msx1: (TS21, northern) PMID:9870533; (TS20, RNA in situ) PMID:10694418; 2 more
- Msx2: (TS20, RNA in situ) PMID:9256350; (TS21, northern) PMID:9870533
- Mtap: (TS22, RNA in situ) PMID:14681479
- Mthfd1: (TS22, RNA in situ) PMID:14681479
- Mthfd2: (TS22, RNA in situ) PMID:14681479
- Mthfs: (TS22, RNA in situ) PMID:14681479
- Mthfsl: (TS22, RNA in situ) PMID:14681479
- Mtmr3: (TS22, RNA in situ) PMID:14681479
- Mtmr6: (TS22, RNA in situ) PMID:14681479
- Mtmr7: (TS22, RNA in situ) PMID:14681479
- Mtpn: (TS22, RNA in situ) PMID:14681479
- Mtr: (TS22, RNA in situ) PMID:14681479
- Mtus1: (TS20, RNA in situ) PMID:24288149
- Mupc: (TS22, RNA in situ) PMID:14681479
- Mvk: (TS22, RNA in situ) PMID:14681479
- Mxd1: (TS22, RNA in situ) PMID:14681479
- Myadm: (TS23, RNA in situ) PMID:21267068
- Myb: (TS22, RNA in situ) PMID:14681479
- Mybbp1a: (TS22, RNA in situ) PMID:14681479
- Mybpc1 (myosin binding protein C, slow-type): (TS28, northern) PMID:10024132; (TS24, northern) PMID:10024132; 2 more
- Mybpc2 (myosin binding protein C, fast-type): (TS26, northern) PMID:10024132; (TS28, northern) PMID:10024132
- Myf5: (TS22, RT-PCR) PMID:1374351; (TS24, RT-PCR) PMID:21683695; 6 more
- Myf6: (TS22, RT-PCR) PMID:1374351; (TS20, RT-PCR) PMID:1374351
- Myg1 (melanocyte proliferating gene 1): (TS20, RNA in situ) PMID:19014353
- Myh3: (TS22, RNase protection) PMID:3829126
- Myh7: (TS22, RNA in situ) PMID:8404542; (TS21, RNA in situ) PMID:8404542
- Myh8: (TS20, RNA in situ) PMID:8404542; (TS21, RNA in situ) PMID:8404542; 2 more
- Myl1: (TS21, RNA in situ) PMID:8404542; (TS22, RNA in situ) PMID:8404542; 1 more
- Myl4: (TS20, RNA in situ) PMID:8404542; (TS21, RNA in situ) PMID:8404542; 1 more
- Mylip: (TS22, RNA in situ) PMID:14681479
- Myo9a: (TS21, northern) PMID:10409426
- Myod1 (myogenic differentiation 1): (TS20, RT-PCR) PMID:1374351; (TS26, RT-PCR) PMID:21683695; 7 more
- Myog: (TS21, RNA in situ) PMID:2045411; (TS21, RNA in situ) PMID:8404542; 9 more
- Myom1: (TS22, RNA in situ) PMID:14681479
- Nars1: (TS22, RNA in situ) PMID:14681479
- Nbl1: (TS21, RNA in situ) PMID:20589901; (TS20, RNA in situ) PMID:9831647
- Ncam1: (TS21, RNA in situ) PMID:1421527
- Ncam2: (TS22, RNA in situ) PMID:14681479
- Ncf1: (TS22, RNA in situ) PMID:14681479
- Ncoa6: (TS22, RNA in situ) PMID:14681479
- Ncor1: (TS22, RNA in situ) PMID:14681479
- Ndel1: (TS22, RNA in situ) PMID:14681479
- Ndn: (TS22, RNA in situ) PMID:14681479
- Ndrg2: (TS22, RNA in situ) PMID:14681479
- Ndufa10: (TS22, RNA in situ) PMID:14681479
- Ndufa12: (TS22, RNA in situ) PMID:14681479
- Ndufa13: (TS22, RNA in situ) PMID:14681479
- Ndufa2: (TS22, RNA in situ) PMID:14681479
- Ndufa6: (TS22, RNA in situ) PMID:14681479
- Ndufa7: (TS22, RNA in situ) PMID:14681479
- Ndufb10: (TS22, RNA in situ) PMID:14681479
- Ndufb2 (NADH:ubiquinone oxidoreductase subunit B2): (TS22, RNA in situ) PMID:14681479
- Ndufb3: (TS22, RNA in situ) PMID:14681479
- Ndufb9: (TS22, RNA in situ) PMID:14681479
- Ndufs1: (TS22, RNA in situ) PMID:14681479
- Ndufs2: (TS22, RNA in situ) PMID:14681479
- Ndufs3: (TS22, RNA in situ) PMID:14681479
- Ndufs6: (TS22, RNA in situ) PMID:14681479
- Ndufv2: (TS22, RNA in situ) PMID:14681479
- Ndufv3: (TS22, RNA in situ) PMID:14681479
- Nedd4: (TS23, northern) PMID:10842081; (TS22, northern) PMID:10842081; 2 more
- Nefm: (TS20, immunohistochemistry) PMID:21156168; (TS20, immunohistochemistry) PMID:10642795
- Negr1: (TS22, RNA in situ) PMID:14681479; (TS20, RNA in situ) PMID:39349721
- Nek6: (TS22, RNA in situ) PMID:14681479
- Nek7: (TS22, RNA in situ) PMID:14681479
- Neo1: (TS22, RNA in situ) PMID:14681479
- Neurl1a: (TS20, RNA in situ) PMID:11997106
- Neurod1: (TS22, RNA in situ) PMID:14681479; (TS22, RNA in situ) PMID:17953485
- Neurod6: (TS22, RNA in situ) PMID:14681479; (TS22, RNA in situ) PMID:17953485
- Neurog1: (TS22, RNA in situ) PMID:17953485
- Neurog3 (neurogenin 3): (TS22, RNA in situ) PMID:14681479
- Nf2: (TS22, RNA in situ) PMID:14681479
- Nfe2l2: (TS22, RNA in situ) PMID:14681479
- Nfia: (TS22, RNA in situ) PMID:14681479
- Nfib: (TS22, RNA in situ) PMID:14681479
- Nfix: (TS22, RNA in situ) PMID:14681479; (TS20, RT-PCR) PMID:16059910
- Nfrkb (nuclear factor related to kappa B binding protein): (TS22, RNA in situ) PMID:14681479
- Nfs1: (TS22, RNA in situ) PMID:14681479
- Ngf: (TS21, RNA in situ) PMID:8764654
- Ngfr: (TS22, RNA in situ) PMID:14681479
- Nin: (TS20, knock-in reporter) PMID:24194600; (TS28, knock-in reporter) PMID:24194600
- Nipbl: (TS22, RNA in situ) PMID:14681479
- Nkain4: (TS22, RNA in situ) PMID:14681479
- Nkx2-1: (TS22, RNA in situ) PMID:14681479
- Nkx2-4: (TS22, RNA in situ) PMID:14681479
- Nkx3-2: (TS22, RNA in situ) PMID:14681479; (TS21, RNA in situ) PMID:31169497; 1 more
- Nme1: (TS22, RNA in situ) PMID:14681479
- Nme2: (TS22, RNA in situ) PMID:14681479
- Nme7: (TS22, RNA in situ) PMID:14681479
- Nnt: (TS22, RNA in situ) PMID:14681479
- Nog: (TS22, knock-in reporter) PMID:9603738; (TS21, knock-in reporter) PMID:9603738; 3 more
- Nos1 (nitric oxide synthase 1, neuronal): (TS22, RNA in situ) PMID:14681479
- Notch3: (TS22, RNA in situ) PMID:14681479
- Npepps: (TS22, RNA in situ) PMID:14681479
- Npr1: (TS22, RNA in situ) PMID:14681479
- Npr2: (TS22, RNA in situ) PMID:14681479
- Nr0b1: (TS22, RNA in situ) PMID:14681479
- Nr1d2: (TS22, RNA in situ) PMID:14681479
- Nr2f2: (TS22, RNA in situ) PMID:14681479
- Nr2f6: (TS22, RNA in situ) PMID:14681479
- Nr4a2: (TS22, RNA in situ) PMID:14681479
- Nrg4: (TS20, RT-PCR) PMID:33369884
- Nrip1 (nuclear receptor interacting protein 1): (TS22, RNA in situ) PMID:14681479
- Nrk (Nik related kinase): (TS22, RNA in situ) PMID:14681479
- Nrp2: (TS21, RNA in situ) PMID:20589901
- Nrtn: (TS22, RNA in situ) PMID:14681479
- Nt5c1a: (TS22, RNA in situ) PMID:14681479
- Nt5c2: (TS22, RNA in situ) PMID:14681479
- Nt5m: (TS22, RNA in situ) PMID:14681479
- Ntan1: (TS22, RNA in situ) PMID:14681479
- Ntf3: (TS23, northern) PMID:21787840; (TS22, RNA in situ) PMID:14681479
- Ntm: (TS22, RNA in situ) PMID:14681479; (TS21, RNA in situ) PMID:20589901
- Ntmt1 (N-terminal Xaa-Pro-Lys N-methyltransferase 1): (TS21, RNA in situ) PMID:39349721
- Ntmt2 (N-terminal Xaa-Pro-Lys N-methyltransferase 2): (TS20, RNA in situ) PMID:39349721
- Ntn3: (TS20, RNA in situ) PMID:10381568
- Ntrk1: (TS23, immunohistochemistry) PMID:8764654; (TS21, immunohistochemistry) PMID:8764654
- Ntrk3: (TS22, RNA in situ) PMID:14681479
- Nub1: (TS28, knock-in reporter) PMID:24194600
- Nudc (nudC nuclear distribution protein): (TS22, RNA in situ) PMID:14681479
- Nudt2: (TS22, RNA in situ) PMID:14681479
- Nudt21: (TS22, RNA in situ) PMID:14681479
- Nuf2: (TS22, RNA in situ) PMID:14681479
- Nxn: (TS28, knock-in reporter) PMID:24194600; (TS20, knock-in reporter) PMID:24194600
- Oat: (TS22, RNA in situ) PMID:14681479
- Ocln: (TS22, RNA in situ) PMID:14681479
- Odc1: (TS22, RNA in situ) PMID:14681479
- Ogdh: (TS22, RNA in situ) PMID:14681479
- Ogt: (TS22, RNA in situ) PMID:14681479
- Ooep: (TS22, RNA in situ) PMID:14681479
- Opcml: (TS20, RNA in situ) PMID:39349721
- Os9: (TS22, RNA in situ) PMID:14681479
- Osr1: (TS20, RNA in situ) PMID:16554187
- Osr2: (TS20, RNA in situ) PMID:16554187
- Otp: (TS22, RNA in situ) PMID:14681479
- Otx1: (TS22, RNA in situ) PMID:17953485; (TS22, RNA in situ) PMID:14681479
- Otx2: (TS22, RNA in situ) PMID:14681479
- P3h1: (TS21, RNA in situ) PMID:19652424; (TS20, RNA in situ) PMID:19652424
- P3h2: (TS21, RNA in situ) PMID:19652424; (TS21, RNA in situ) PMID:18798549; 1 more
- P3h3 (prolyl 3-hydroxylase 3): (TS20, RNA in situ) PMID:19652424; (TS21, RNA in situ) PMID:18798549; 1 more
- P3h4: (TS22, RNA in situ) PMID:14681479
- P4ha1: (TS22, RNA in situ) PMID:14681479
- P4ha3: (TS22, RNA in situ) PMID:14681479
- P4hb: (TS22, RNA in situ) PMID:14681479
- Pafah1b1: (TS22, RNA in situ) PMID:14681479
- Paics (phosphoribosylaminoimidazole carboxylase, phosphoribosylaminoribosylaminoimidazole, succinocarboxamide synthetase): (TS22, RNA in situ) PMID:14681479
- Pak1: (TS22, RNA in situ) PMID:14681479
- Pak4: (TS22, RNA in situ) PMID:14681479
- Pank1 (pantothenate kinase 1): (TS22, RNA in situ) PMID:14681479
- Panx3: (TS21, RNA in situ) PMID:20589901
- Papola: (TS22, RNA in situ) PMID:14681479
- Papss1: (TS22, RNA in situ) PMID:14681479
- Papss2: (TS22, RNA in situ) PMID:14681479
- Paqr4: (TS23, RNA in situ) PMID:21267068
- Parp8: (TS23, RNA in situ) PMID:21267068
